Organism: Homo sapiens
Source: Harmonizome dataset NURSA Protein Complexes
Set type: protein complex
Association: protein-protein complex associations by identification of protein in complex recovered using IP-MS
Measurement: protein complex by immuno-precipitation followed by mass spectrometry

Genes (281):
ABCA13 ACTB ACTC1 AFG2A AGAP3 AGAP9 AIP ALYREF ANLN ANXA2 API5 ARFGAP3 ARHGEF2 ARID2 BAZ1A BRIX1 BUB3 C4B CAPZB CCAR2 CCT3 CDC5L CHD4 CKAP5 CLASP1
CLASP2 CLTCL1 CNOT1 CNOT9 COPG2 COPZ1 CPSF6 CSE1L CTTN DBT DCD DDB1 DDIT4 DDX17 DDX21 DDX31 DDX39A DDX3X DDX3Y DDX46 DDX5 DDX50 DDX52 DDX55 DHX15
DHX9 DIDO1 DLAT DNM2 DOCK7 DSP DYM EBNA1BP2 ECT2 EEF1A1 EEF1A2 EFTUD2 EIF2S1 EIF3A EIF3B EIF4A1 EIF4A2 EIF4A3 EIF4G1 EIF4G3 ELAVL1 EPRS1 EXOSC10 EXOSC2 EXOSC6
EXOSC9 FEN1 FLYWCH2 FNBP4 FUBP1 GAPVD1 GATAD2A GATAD2B GCN1 GLRX3 GTF2I GTF3C1 GTF3C2 GTF3C3 GTF3C5 H1-1 H1-3 HCFC1 HDAC1 HELLS HLTF HNRNPA1 HNRNPA2B1 HNRNPC HNRNPD
HNRNPH3 HNRNPK HNRNPL HNRNPM HNRNPR HNRNPU HP1BP3 HSP90AA1 HSP90AB1 HSP90B1 HSPA1B HSPA1L HSPA5 HSPA6 HSPA8 HSPA9 HSPB1 HSPD1 ILF2 INF2 INTS1 INTS4 INTS7 IQGAP1 KHDRBS1
KIF23 KMT2A KPNB1 LMNA LMNB1 MAD1L1 MAGED2 MATR3 MED15 MKI67 MOB1A MTA1 MTA2 MTREX MYH9 NACC1 NACC2 NAT10 NDRG1 NFATC2IP NOLC1 NOP56 NPM1 NUCLEOLIN NUDC
NUMA1 NUP107 NUP153 NUP98 PABPC1 PARP1 PATL1 PBRM1 PCBP1 PCBP2 PDCD11 PDS5A PHGDH PLCH2 PNO1 POLD1 POLDIP3 POLR1C POLR1G PRDX6 PRPF19 PRPF40A PRPF8 PSMC6 PSME3
PTBP1 PUF60 QKI RACGAP1 RANGAP1 RBBP5 RBM10 RBM14 RBM15 RBM25 RBM39 RBMX RBMXL1 RCN1 RFC1 RFC2 RFC3 RFC4 RFC5 RFX5 RIC8A RIF1 RPL10 RPL10A RPL11
RPL13 RPL13A RPL15 RPL18A RPL19 RPL21 RPL29 RPL3 RPL4 RPL6 RPL7 RPL7A RPL8 RPLP0 RPS2 RPS27A RPS3 RPS3A RPS4Y1 RPS6 RPS8 RRM2 RRN3 RRP1 RUVBL1
RUVBL2 RXRB SAMD1 SAMHD1 SCAF11 SCAF8 SCRIB SEPTIN9 SF3A1 SF3B1 SF3B2 SF3B3 SFPQ SMARCA4 SMARCA5 SMARCB1 SMARCC2 SMC3 SNPH SNRNP200 SNRPB2 SPTAN1 SPTBN1 SYMPK TARDBP
TBC1D15 TBL3 TCOF1 TMPO TOP1 TOP2A TOP2B TRIM11 TRIM28 TRIM68 TRIP13 TUBA1B TUBA3E TUBB U2AF1 UHRF1 USO1 USP47 VARS1 VIM VIRMA WDR36 WDR5 WRNIP1 WTAP
XPO1 XRCC6 YWHAG YY1 ZFC3H1 ZNF326

Gene set: BL2289 (BTBD12)
